Bacillus poly-gamma-d-glutamic acid (Bacillus PGA)
Therapeutic Target Database, preclinical target



Drugs by highest clinical status
Preclinical: F26G3; F26G4; F24F2
